Organism: Mus musculus
Source: Enrichr library miRTarBase 2017
Set type: experimentally supported targets of a microRNA
Resource: http://mirtarbase.mbc.nctu.edu.tw/

Genes (170):
Acot11, Adamts4, Ado, Akap7, Alg6, Arhgef33, Arid2, Arl15, Arl8a, Atf7, Atp8b1, B3gnt2, Bpifc, Bsn, Bub1, C16ORF91, C8ORF48, Ca5b, Camsap2, Casp8, Casz1, Ccdc138, Ccdc169, Ccna2, Ccpg1,
Cd28, Cdk19, Chek1, Chic1, Csrnp3, Cxcl5, Cysltr1, Dcdc2a, Dcx, Dennd4a, Dph6, E2f1, Ehf, Ephb3, Erich1, Evi2b, Fbxl14, Fbxl17, Fbxo45, Fech, Fzd3, Gabra2, Gfod1, Glra2, Golt1a,
Gprasp3, Gramd1c, Gtpbp2, H1f3, Haus2, Hecw1, Htt, Iars2, Ikzf5, Il15ra, Ints12, Iws1, KIAA1143, Lhfpl3, Loxl3, Lrrc71, Ly96, Mapk1, Mbd4, Mef2a, Mfsd2b, Mtf1, Mtfr2, Myo7a, Myt1l,
Nacc2, Nceh1, Neu4, Nfat5, Nfe2l1, Nfkbia, Nln, Nxpe3, Oas3, Ogdh, Oip5, Padi2, Pafah1b1, Paxbp1, Pcsk5, Pdxk, Pgm2l1, Pias1, Pik3ca, Pirb, Pitpnb, Piwil2, Plag1, Plxna1, Pofut1,
Ppm1k, Prkca, Prkcd, Ptdss1, Ptpro, Ptprr, Rad51d, Rai1, Rasa2, Rasal2, Rassf5, Rbbp5, Rbbp9, Rbm41, Rbm47, Rsad1, Sass6, Satb2, Septin3, Septin8, Serpinb10, Wbp4, Sipa1l1, Slc16a10, Slc16a9,
Slc1a7, Slc22a15, Slc28a3, Slc35g1, Slc7a11, Slc8a1, Snx27, Sort1, Spry1, Srgap3, Ss18l1, Stard8, Stat1, Strbp, Stxbp6, Synj2bp, Tacr2, Tas1r3, Tbc1d13, Tbc1d24, Tctn3, Tdrd1, Tet3, Tigd5, Tmem161b,
Tmem167, Tmem200a, Tmem236, Tnrc6b, TPTE2, Trhr, Tsc22d3, Tspan12, Ttc7, Twist2, Txlnb, Unc5c, Wdr89, Ybey, Ythdc2, Zbtb39, Zfp462, Zfp608, ZNF446, ZNF669

Set: mmu-miR-466a-3p
